lens disease
Drosophila melanogaster, Alliance of Genome Resources disease annotations

An eye disease that affects the lens of the eye, which is the transparent disc that focuses light to the photosensors in the back of the eye.

Identifier: DOID:110
Synonyms: lens diseases
Parent terms: is a eye disease
Child terms with annotated genes: lens subluxation (3); cataract (106)
Evidence codes: IEA electronic annotation

Associated genes (1):
- loh (lonely heart): implicated via orthology, IEA based on Adamtsl4 (Mmu)

Further genes annotated to more specific terms (108):
Spt7 dap wfs1 CG15111 Glut1 Mct1 Fcp1 CG4461 Sodh1 Decay Cat Zw cnc Dcp-1 Ccs unc-45 fab1 Ptx1 CG13133 Drip toy CG5065 MAN1 gukh MSBP
Ercc1 CG3662 CG7140 Kul CG7840 Vps13B Trpm CG17883 CG14270 Ogg1 Arl2 kuz CG14073 Mulk Hsp23 sif Fer3HCH Hsp67Ba Sil1 Hyccin FarO CG5828 oxt Hsp26 CG43999
CG9706 CG9784 l(2)efl Dsor1 CG13601 Hsp67Bc sesB Rab3-GAP Hsf GstT3 Eglp4 CG7882 IntS1 GstT4 CG43998 Glos Epg5 CG7560 Alr sut2 ry tj Rab3GAP1 Gclc GstT2
Slc45-1 GstT1 tapas Eglp1 Akr1B Drice CG6805 Sod3 Nop10 shrb Xpd Galt tefu Asph Eglp2 Hsp22 Sod1 Pi3K68D Hsc70-1 Sodh2 Eph Ant2 Rab18 trol Cth
CatB MED27 XRCC1 Nop60B DNaseII P5CS Sirt1 GLS
